Organism: Homo sapiens
Source: Harmonizome dataset HMDB Metabolites of Enzymes
Set type: metabolite
Association: protein-metabolite associations by manual literature curation
Measurement: association by literature curation

Genes (34):
- APOA1 (apolipoprotein A1)
- APOA4 (apolipoprotein A4)
- APOA5 (apolipoprotein A5)
- APOB (apolipoprotein B)
- APOC3 (apolipoprotein C3)
- APOE (apolipoprotein E)
- CD36 (CD36 molecule (CD36 blood group))
- CEL (carboxyl ester lipase)
- CES1 (carboxylesterase 1)
- CETP (cholesteryl ester transfer protein)
- CPT1A (carnitine palmitoyltransferase 1A)
- CPT1B (carnitine palmitoyltransferase 1B)
- CPT2 (carnitine palmitoyltransferase 2)
- DGAT1 (diacylglycerol O-acyltransferase 1)
- DGAT2 (diacylglycerol O-acyltransferase 2)
- LIPA (lipase A, lysosomal acid type)
- LIPC (lipase C, hepatic type)
- LIPE (lipase E, hormone sensitive type)
- LIPF (lipase F, gastric type)
- LIPG (lipase G, endothelial type)
- LPL (lipoprotein lipase)
- MGLL (monoglyceride lipase)
- MOGAT1 (monoacylglycerol O-acyltransferase 1)
- MOGAT2 (monoacylglycerol O-acyltransferase 2)
- MOGAT3 (monoacylglycerol O-acyltransferase 3)
- MTTP (microsomal triglyceride transfer protein)
- P4HB (prolyl 4-hydroxylase subunit beta)
- PLB1 (phospholipase B1)
- PNLIP (pancreatic lipase)
- PNLIPRP1 (pancreatic lipase related protein 1)
- PNLIPRP2 (pancreatic lipase related protein 2 (gene/pseudogene))
- PNPLA3 (patatin like domain 3, 1-acylglycerol-3-phosphate O-acyltransferase)
- PNPLA4 (patatin like domain 4, phospholipase and triacylglycerol lipase)
- SLC27A1 (solute carrier family 27 member 1)

Set: TG(16:0/20:3n6/22:6(4Z,7Z,10Z,13Z,16Z,19Z))
Link: http://www.hmdb.ca/metabolites/HMDB44359
